Transcription factor: EEF1A1 (eukaryotic translation elongation factor 1 alpha 1)
Species: Homo sapiens
Database: TransmiR v3, literature

Repressed microRNAs (1):
- hsa-mir-122: Huh-7, EMSA, ChIP, Luciferase reporter assay; PMID 31561740
